# muscular dystrophy-dystroglycanopathy

Organism: Danio rerio
Source: Alliance of Genome Resources disease annotations
Evidence codes: IEA electronic annotation; TAS traceable author statement

A congenital muscular dystrophy characterized by muscular dystrophy resulting from defective glycosylation of dystroglycan.

Associated genes (4):
- dag1 (dystroglycan 1): implicated via orthology, IEA based on Dg (Dme)
- gmppb (GDP-mannose pyrophosphorylase B): implicated via orthology, IEA based on GMPPB (Hsa)
- pomt1 (protein-O-mannosyltransferase 1): implicated, TAS (sa14667) PMID:38272461 | implicated via orthology, IEA based on rt (Dme)
- pomt2 (protein-O-mannosyltransferase 2): implicated via orthology, IEA based on tw (Dme)

Further genes annotated to more specific terms (12):
b3galnt2, b4gat1, crppa, dpm3, fkrp, fktn, inpp5ka, large1, pomgnt1, pomgnt2, pomk, rxylt1

Identifier: DOID:0112374
Synonyms: CMD due to dystroglycanopathy; congenital muscular dystrophy due to dystroglycanopathy; MDDG
Parent terms: is a congenital muscular dystrophy
Child terms with annotated genes: autosomal recessive limb-girdle muscular dystrophy type 2P (1); congenital muscular dystrophy-dystroglycanopathy type A (14); muscular dystrophy-dystroglycanopathy type B (11); muscular dystrophy-dystroglycanopathy type C12 (1); muscular dystrophy-dystroglycanopathy type C8 (1)
